regulation of smooth muscle cell apoptotic process
Bos taurus, Gene Ontology annotations

Any process that modulates the frequency, rate, or extent of smooth muscle cell apoptotic process.

Identifier: GO:0034391
Synonyms: regulation of SMC apoptosis
Parent terms: is a regulation of muscle cell apoptotic process
Regulates: regulates smooth muscle cell apoptotic process
Child terms with annotated genes: negative regulation of smooth muscle cell apoptotic process (8); positive regulation of smooth muscle cell apoptotic process (5); regulation of vascular associated smooth muscle cell apoptotic process (2)
Aspect: biological process
Evidence codes: IEA electronic annotation

Genes annotated directly (1):
- SIRT1 (sirtuin 1): involved in, IEA

Further genes annotated to more specific terms (13):
- IFNG (interferon gamma)
- FOXO1 (forkhead box O1)
- APOH (apolipoprotein H)
- CDKN2A (cyclin dependent kinase inhibitor 2A)
- IL12B (interleukin 12B)
- MAPK7 (mitogen-activated protein kinase 7)
- DIPK2A (divergent protein kinase domain 2A)
- E2F3 (E2F transcription factor 3)
- LYPD3 (LY6/PLAUR domain containing 3)
- ESR1 (estrogen receptor 1)
- GRIA4 (glutamate ionotropic receptor AMPA type subunit 4)
- IGF1 (insulin like growth factor 1)
- LRP6 (LDL receptor related protein 6)
